Gene set: regulation of DNA binding
Species: Homo sapiens
Database: Harmonizome dataset GO Biological Process Annotations 2023
Description: Any process that modulates the frequency, rate or extent of DNA binding. DNA binding is any process in which a gene product interacts selectively with DNA (deoxyribonucleic acid). (Gene Ontology, GO_0051101)
Link: http://amigo.geneontology.org/amigo/term/GO_0051101
Set type: biological process
Association: gene-biological process associations from curated gene annotations
Measurement: association by literature curation

Genes (49):
BCL3, CDT1, CEBPG, CPNE1, CSNK2B, DOT1L, E2F1, EDF1, EGF, FOXC1, GZMA, HABP4, HES1, HJURP, HMGA2, HMGB1, HMGB2, IFI16, IGF1, ILRUN, JAK2, JUN, KDM1A, LEF1, MAPK8,
MDFI, MMP8, MMP9, NFKBIA, NGF, NME1, PLAUR, PPARG, PRKN, PYHIN1, RNF220, RSF1, SIRT2, SKI, SMO, SP100, SUMO1, SUMO3, SUMO4, TFAP4, TGFB1, TXN, ZBTB7A, ZC4H2
